# Ruffled acrosome

Organism: Homo sapiens
Source: Human Phenotype Ontology gene annotations

An irregular wavy appearance of sperm acrosomes.

Genes with this phenotype in their diseases (2):
- ACR (acrosin): spermatogenic failure 87 (OMIM:620500, 2/2)
- ACTL7A (actin like 7A): spermatogenic failure 86 (OMIM:620499, 2/2)

Identifier: HP:6000501
Parent terms: is a Abnormal sperm head morphology
